# PD148001

Organism: Homo sapiens
Source: Probes & Drugs

Targets (16):
- MAPT (microtubule associated protein tau): biochemical pActivity 4.8
- RXFP1 (relaxin family peptide receptor 1): biochemical pActivity 4.5
- KDM4E (lysine demethylase 4E): biochemical pActivity 5.4
- NPSR1 (neuropeptide S receptor 1): biochemical pActivity 4.9
- KRAS (KRas proto-oncogene, GTPase): biochemical pActivity 6.18
- GAA (alpha glucosidase): biochemical pActivity 4.3
- PLEC (plectin): biochemical pActivity 5.47
- ALDH1A1 (aldehyde dehydrogenase 1 family member A1): biochemical pActivity 4.95
- L3MBTL1 (L3MBTL histone methyl-lysine binding protein 1): biochemical pActivity 5.3
- FBXO3 (F-box protein 3): biochemical pActivity 5.8
- MEN1 (menin 1): biochemical pActivity 4.6
- NSD2 (nuclear receptor binding SET domain protein 2): biochemical pActivity 4.91
- IMPA1 (inositol monophosphatase 1): biochemical pActivity 4.65
- BLM (BLM RecQ like helicase): biochemical pActivity 5.15
- KMT2A (lysine methyltransferase 2A): biochemical pActivity 4.6
- THRB (thyroid hormone receptor beta): biochemical pActivity 4.45
